Cell type: Antibody-secreting cell, Peripheral blood
Species: Homo sapiens
Database: CellMarker 2.0
Cell Ontology: CL:0000946
Papers: Differential transcriptome and development of human peripheral plasma cell subsets. JCI insight 2019 (PMID 31045577) | CD39 and CD326 Are Bona Fide Markers of Murine and Human Plasma Cells and Identify a Bone Marrow Specific Plasma Cell Subpopulation in Lupus. Frontiers in immunology 2022 (PMID 35464469)
Tissue: Peripheral blood
Condition: normal

Marker genes (7):
- CD19 (CD19 molecule): experiment (PMID 31045577)
- IL6ST (interleukin 6 cytokine family signal transducer): reported as CD130; experiment (PMID 35464469)
- CD38 (CD38 molecule): experiment (PMID 31045577)
- CD81 (CD81 molecule): experiment (PMID 35464469)
- EPCAM (epithelial cell adhesion molecule): experiment (PMID 35464469)
- ENTPD1 (ectonucleoside triphosphate diphosphohydrolase 1): reported as CD39; experiment (PMID 35464469)
- SDC1 (syndecan 1): reported as CD138; experiment (PMID 31045577)
